Structure: adult fruitless vMT1 neuron
Species: Drosophila melanogaster
Database: Alliance of Genome Resources curated wild-type expression
Description: Adult fruitless neuron with its cell body located ventral to the lateral metathoracic neuromere (Yu et al., 2010). It enters the neuropil close to the anterior of the metathoracic neuromere and projects anteriorly (Yu et al., 2010).
Identifier: FBbt:00111131
Synonyms: fru-vMT1
Parent terms: is a metathoracic neuron; is a fruitless expressing neuron; is a adult VNC neuron

Genes expressed here (1):
- Mip (Myoinhibiting peptide precursor): (adult stage, immunohistochemistry) PMID:26948873
